Mentha x piperita: curated Gene Ontology annotations
Source: UniProt-GOA
Evidence codes: EXP inferred from experiment; IDA direct assay; ISS sequence or structural similarity

intracellular membrane-bounded organelle (cellular component, GO:0043231)
- Q947B7 ((+)-menthofuran synthase): located in, IDA PMID:11396930

flavonoid metabolic process (biological process, GO:0009812)
- OMT2 (8-hydroxyquercetin 8-O-methyltransferase): involved in, IDA PMID:14697269

geranyl diphosphate biosynthetic process (biological process, GO:0033384)
- Q9SBR3 (Geranyl pyrophosphate synthase large subunit): involved in, IDA PMID:23493556

menthol biosynthetic process (biological process, GO:0031525)
- Q6WAU1 ((-)-isopiperitenone reductase): involved in, IDA PMID:13679086
- Q5C9I9 ((-)-isopiperitenol/(-)-carveol dehydrogenase, mitochondrial): involved in, IDA PMID:15734920

methylation (biological process, GO:0032259)
- OMT2: involved in, IDA PMID:14697269

terpene metabolic process (biological process, GO:0042214)
- Q6WAU1: involved in, IDA PMID:13679086
- Q6WAU0 ((+)-pulegone reductase): involved in, IDA PMID:13679086

terpenoid metabolic process (biological process, GO:0006721)
- Q947B7: involved in, IDA PMID:11396930

(+)-menthofuran synthase activity (molecular function, GO:0052582)
- Q947B7: enables, IDA PMID:11396930

(+)-pulegone reductase (NADP+) activity (molecular function, GO:0052579)
- Q6WAU0: enables, IDA PMID:13679086

(-)-isopiperitenone reductase activity (molecular function, GO:0052581)
- Q6WAU1: enables, IDA PMID:13679086

(S)-limonene 3-monooxygenase activity (molecular function, GO:0018674)
- CYP71D13 (Cytochrome P450 71D13): enables, IDA PMID:10415126
- CYP71D15 (Cytochrome P450 71D15): enables, IDA PMID:10415126

1-deoxy-D-xylulose-5-phosphate reductoisomerase activity (molecular function, GO:0030604)
- DXR (1-deoxy-D-xylulose 5-phosphate reductoisomerase, chloroplastic): enables, ISS

8-hydroxyquercitin 8-O-methyltransferase activity (molecular function, GO:0030761)
- OMT2: enables, IDA PMID:14697269

NADPH binding (molecular function, GO:0070402)
- Q6WAU1: enables, IDA PMID:13679086
- Q6WAU0: enables, IDA PMID:13679086

apigenin 4'-O-methyltransferase activity (molecular function, GO:0030754)
- OMT4 (Flavonoid 4'-O-methyltransferase 4): enables, EXP PMID:14697269

apigenin 7-O-methyltransferase activity (molecular function, GO:0102529)
- OMT1A (Flavonoid 7-O-methyltransferase 1A): enables, EXP PMID:14697269
- OMT1B (Flavonoid 7-O-methyltransferase 1B): enables, EXP PMID:14697269

apigenin-7,4'-dimethyl ether 6-hydroxylase activity (molecular function, GO:0102534)
- F6H (Flavonoid-6-hydroxylase): enables, EXP PMID:23184958

carveol dehydrogenase activity (molecular function, GO:0018459)
- Q5C9I9: enables, IDA PMID:15734920

dimethylallyltranstransferase activity (molecular function, GO:0004161)
- Q9SBR3: enables, IDA PMID:23493556

flavone 3'-O-methyltransferase activity (molecular function, GO:0102822)
- OMT3 (Flavonoid 3'-O-methyltransferase 3): enables, EXP PMID:14697269

genkwanin 6-hydroxylase activity (molecular function, GO:0102532)
- F6H: enables, EXP PMID:23184958

isopiperitenol dehydrogenase activity (molecular function, GO:0018458)
- Q5C9I9: enables, IDA PMID:15734920

kaempferol 4'-O-methyltransferase activity (molecular function, GO:0033803)
- OMT4: enables, EXP PMID:14697269

naringenin 7-O-methyltransferase activity (molecular function, GO:0102766)
- OMT1A: enables, EXP PMID:14697269
- OMT1B: enables, EXP PMID:14697269

nucleotide binding (molecular function, GO:0000166)
- Q5C9I9: enables, IDA PMID:15734920

quercetin 7-O-methyltransferase activity (molecular function, GO:0102432)
- OMT1A: enables, EXP PMID:14697269
- OMT1B: enables, EXP PMID:14697269

rhamnetin 3'-O-methyltransferase activity (molecular function, GO:0102447)
- OMT3: enables, EXP PMID:14697269

sakuranetin 6-hydroxylase activity (molecular function, GO:0102536)
- F6H: enables, EXP PMID:23184958
